# resistance to chemicals: increased (L-1,4-dithiothreitol)

Organism: Saccharomyces cerevisiae S288C
Source: Saccharomyces Genome Database phenotype annotations

Genes whose perturbation gives this phenotype (1):
- CMR2 (Cmr2p): null, homozygous diploid PMID:16380504

Parent terms: is a resistance to chemicals: increased
